GO term: response to yeast
Species: Rattus norvegicus
Database: Gene Ontology annotations
Description: Any process that results in a change in state or activity of a cell or an organism (in terms of movement, secretion, enzyme production, gene expression, etc.) as a result of a stimulus from a yeast species.
Identifier: GO:0001878
Parent terms: is a response to fungus
Child terms with annotated genes: detection of yeast (3)
Aspect: biological process
Evidence codes: IEP expression pattern; ISO sequence orthology

Genes annotated directly (7):
- Il6 (interleukin 6): involved in, IEP PMID:19375719
- Cd86 (CD86 molecule): involved in, IEP PMID:19494083
- Plcg2 (phospholipase C, gamma 2): involved in, ISO
- Clec7a (C-type lectin domain containing 7A): acts upstream of or within, ISO | involved in, ISO
- Clec4a (C-type lectin domain family 4, member A): involved in, ISO
- Crk (CRK proto-oncogene, adaptor protein): involved in, IEP PMID:19958054
- Pik3r1 (phosphoinositide-3-kinase regulatory subunit 1): involved in, IEP PMID:19958054

Genes annotated directly: acts upstream of or within, ISO (4):
Ptx3, Ncf1, Mpo, Elane

Further genes annotated to more specific terms (1):
- Clec4m (C-type lectin domain family 4 member M)
